GO term: regulation of purine nucleotide metabolic process
Species: Macaca mulatta
Database: Gene Ontology annotations
Description: Any process that modulates the frequency, rate or extent of purine nucleotide metabolic process.
Identifier: GO:1900542
Synonyms: regulation of purine nucleotide metabolism
Parent terms: is a regulation of nucleotide metabolic process
Regulates: regulates purine nucleotide metabolic process
Child terms with annotated genes: regulation of purine nucleotide catabolic process (35); regulation of purine nucleotide biosynthetic process (9); negative regulation of purine nucleotide metabolic process (19); positive regulation of purine nucleotide metabolic process (18); regulation of NADP metabolic process (7); regulation of NAD metabolic process (1); regulation of ATP metabolic process (48)
Aspect: biological process
Evidence codes: IBA biological aspect of ancestor; IEA electronic annotation

Genes annotated directly (1):
- LACC1 (laccase domain containing 1): involved in, IBA; IEA

Further genes annotated to more specific terms (55):
ACTN3, ALDOB, ANTKMT, APP, ARL2, ATP5IF1, ATPSCKMT, BEND3, C12orf5, CBFA2T3, CCND2, DNAJC30, DNM1L, EIF6, EP300, FBP1, FIS1, FLCN, HDAC4, HIF1A, IGF1, INS, INSR, JMJD8, MACROH2A1,
ME1, ME2, MLXIPL, NCOR1, OGT, P2RX7, PARP1, PFKFB1, PFKFB2, PFKFB3, PFKFB4, PID1, PPARA, PRKACA, PRKAG1, PRKAG2, PRKAG3, PRXL2C, PSEN1, SIRT6, SLC2A6, SPHK2, SRC, TIGAR, TP53,
TREM2, TRIM63, TSPO, VCP, ZBTB7A
